HOXD8 (homeobox D8)
Homo sapiens, ChEA3 tissue library, endocrine glands

Content: genes co-expressed with the factor in samples of this tissue

Co-expressed genes (300):
MTCO1P15 PNMA8B RPL36P18 PABPC1L2A FUNDC2P2 MCEE HNRNPA1P26 RPL7AP26 RP11-546B8.1 SERBP1P5 CFC1 SPDYE12 TTLL6 CFC1B THA1P IGLV3-15 RP11-455B2.9 RP11-361M4.1 C2orf78 NLRP2B BCL2L12 GABRG2 HOXC4 ZCWPW2 PCDHGA3
ADRA1D ZDHHC19 CCNB3 AC005722.4 SPRN TBC1D25 DHRS4L1 OR5BK1P STOML2 HMGB1P10 HSPD1P2 MTND4P26 SHLD1 RASA4CP RPL3P5 RPSAP11 PHF7 OAF MTHFD1P1 ORC3 CLCN3P1 TUBA4B LRRIQ3 TRPM1 RPS16P9
E2F6 TMPRSS11BNL GUSBP5 RPL7P8 MTCO1P18 RASA4DP SNTG2 RASIP1 RP11-174O3.1 AC007318.5 AP000344.4 MRPL2 RP11-193H5.7 SPDYE11 RP3-476K8.4 FABP7 CFAP107 CELA2B TBX18 FRG1JP ADORA2A HSD17B8 FBXO31 TRIM21 RPS10P2
NOS2P3 RP11-500M8.7 ZNF641 PCIF1 TSGA13 SAYSD1 PNOC H3C9P ZNF717 TSPYL3 PCDHGB8P STAMBP UQCC4 USP2 C1QTNF4 PRXL2B ZNF671 SMIM20 MTCO1P42 SIAH3 B3GNT6 TIMM10 NLRP11 SPDYE15 SLC13A3
DNPH1 NUBP2 PSMC3IP VRTN LRWD1 MTND1P15 PABPC1P11 MTND4P16 XKRX PZP2P PDZD4 ACP1 OSR1 CEP15 SS18L2 FDXR SLC27A3 MTG1 MYL12AP1 KIAA1958 RP11-864N7.2 MED31 SDSL VIPAS39 BTF3P2
AGAP14P RP11-234B24.6 MINDY3 MZF1 POC5 AC073264.10 CSPG4P13 ELP5 VPS33A MRPS18B MRPL11 MRM3 FXYD6 TREX2 MAGEL2 CENPP MUC2 PMPCB FRG1HP ZNF764 UROD RPAP1 CCDC60 ACOT8 RBM34
SPDYE3 CASP9 VPS45 CHID1 AC000089.3 CKMT2 TRPT1 FLYWCH2 HYAL1 PCED1A RP11-69M1.4 DUS3L BPI PYY2 BCAS2 ECH1 TK1 TMEM52B AC009133.22 STRA13 PEX10 RPL7P50 UBL4A EIF3FP3 SIRT5
PRDX3 COPS6 RP11-1023L17.2 STKLD1 ABCC2 PTGER1 SDR42E2 RP11-762I7.5 CYP4F62P GSTA1 HINT2 DNAJA3 GTF2IRD1P1 BARX2 BORCS7 TXK GOLGA7B WDR70 EBAG9 UROS NT5M RPL3P1 RPL7AP34 UFSP2 COL9A1
CHTF8P1 CIDECP1 CCDC144CP RANP6 PLA2G4B RPL7P32 HDAC11 RP11-347C12.1 LSM10 POFUT3 MRPL53 DTX2 PTMAP5 MPC1 ZFP1 SEC63P1 GDF5-AS1 PPIAP29 DLGAP3 IDH1 COP1 C6orf163 SLC25A41 CATSPER2P1 HSD17B11
RPH3AL MTCO1P53 WNT4 RP11-69L16.5 MRPL47 CHRM5 NFYB GLIPR2 PSME1 NPR2 MRPL55 TUSC2 PIGY NAA16 CTD-2616J11.11 CIDEB ZNF277 UQCRC1 CTC-232H10.1 PKIG RFNG RP11-193H5.8 ISCA2 SPACA7 B3GAT3
DGCR6L MAPK1IP1L COL2A1 PDCD6 ASL MDH2 PAF1 PSMB9 LRRC56 SLC7A9 GTF3C6 RP11-208P4.1 PTOV1 NOSTRIN DLGAP1 LENG1 ZNF415 XRCC6P4 HAUS4 PRKAB2 BOLL AC027612.6 RP1-40G4P.1 SRRM3 VSX1
DCAF11 MCRIP2 EIF6 USHBP1 FAM86EP C1orf122 EEF1A1P3 METTL23 CYYR1 TCHP URGCP-MRPS24 TMEM9 ARMCX7P HAUS8 TTC12 RPS18P12 MRPL23 CTD-2287O16.1 SEMA4G PAXIP1 ARGFXP2 HSBP1L1 MGARP RP11-3K16.1 SMYD2
